Gene list: CHC1
Species: Saccharomyces cerevisiae
Database: YeastEnrichr library PPI Hubs BioGRID 2018
Set type: interaction partners of the named gene

Genes (80):
- HHF2 (histone H4)
- VPS1 (dynamin-like GTPase VPS1)
- HTB2 (histone H2B)
- SBP1 (Sbp1p)
- SSA1 (Hsp70 family ATPase SSA1)
- ASC1 (40S ribosomal protein RACK1 ASC1)
- HSP104 (chaperone ATPase HSP104)
- CKA1 (casein kinase 2 catalytic subunit CKA1)
- SLA1 (cytoskeletal protein-binding protein SLA1)
- INO1 (inositol-3-phosphate synthase INO1)
- LAS17 (actin-binding protein LAS17)
- UBP3 (mRNA-binding ubiquitin-specific protease UBP3)
- APL4 (AP-1 complex subunit gamma)
- INP52 (phosphatidylinositol-3-/phosphoinositide 5-phosphatase INP52)
- ARC18 (Arc18p)
- UBX3 (clathrin-mediated endocytosis regulator UBX3)
- ENT2 (epsin)
- STI1 (Hsp90 cochaperone STI1)
- MMS22 (Mms22p)
- SAM50 (SAM complex subunit SAM50)
- PEP1 (type I sorting receptor)
- GCN5 (histone acetyltransferase GCN5)
- CHS5 (Chs5p)
- ABP1 (Abp1p)
- VPS34 (phosphatidylinositol 3-kinase VPS34)
- BRO1 (Bro1p)
- SSB2 (Hsp70 family ATPase SSB2)
- RLP7 (Rlp7p)
- YHB1 (flavohemoglobin)
- PAM1 (Pam1p)
- LYS12 (homoisocitrate dehydrogenase)
- ALY2 (Aly2p)
- RPN11 (proteasome regulatory particle lid subunit RPN11)
- SSE2 (adenyl-nucleotide exchange factor SSE2)
- GGA1 (ubiquitin-binding protein)
- CSE4 (centromeric DNA-binding histone H3-like protein CSE4)
- PMP1 (proteolipid ATPase)
- VPS27 (ESCRT-0 subunit protein VPS27)
- HHT2 (histone H3)
- HHF1 (histone H4)
- VAM6 (Vam6p)
- TOM1 (E3 ubiquitin-protein ligase TOM1)
- HTB1 (histone H2B)
- APS1 (Aps1p)
- ENT3 (Ent3p)
- STE2 (alpha-factor pheromone receptor STE2)
- ECM29 (Ecm29p)
- ATG9 (autophagy protein ATG9)
- ENT5 (Ent5p)
- TAF9 (chromatin modification protein)
- YAP1802 (Yap1802p)
- PTC4 (type 2C protein phosphatase PTC4)
- CLC1 (clathrin light chain CLC1)
- DHH1 (DExD/H-box ATP-dependent RNA helicase DHH1)
- CKA2 (casein kinase 2 catalytic subunit CKA2)
- SSE1 (adenyl-nucleotide exchange factor SSE1)
- BFR1 (Bfr1p)
- SUS1 (Sus1p)
- GGA2 (phosphatidylinositol 4-phosphate-binding protein)
- RVB1 (RuvB family ATP-dependent DNA helicase pontin)
- SLA2 (Sla2p)
- ISW1 (chromatin-remodeling ATPase ISW1)
- ALY1 (Aly1p)
- ATG23 (Atg23p)
- PUF2 (Puf2p)
- GCN3 (translation initiation factor eIF2B subunit alpha)
- RSP5 (NEDD4 family E3 ubiquitin-protein ligase)
- YAP1801 (Yap1801p)
- TAF5 (chromatin modification protein)
- SIS1 (type II HSP40 co-chaperone SIS1)
- APL2 (Apl2p)
- AGE2 (GTPase-activating protein AGE2)
- SWA2 (auxilin-like protein SWA2)
- ENT1 (epsin)
- ESP1 (separase)
- SSA4 (Hsp70 family chaperone SSA4)
- HHT1 (histone H3)
- INP53 (phosphatidylinositol-3-/phosphoinositide 5-phosphatase INP53)
- RPN10 (proteasome regulatory particle base subunit RPN10)
- UBC
